Organism: Homo sapiens
Source: DGIdb

Targets (5):
- ATAD5 (ATPase family AAA domain containing 5): DTC
- GLP1R (glucagon like peptide 1 receptor): DTC
- IDH1 (isocitrate dehydrogenase (NADP(+)) 1): DTC
- NPC1 (NPC intracellular cholesterol transporter 1): DTC
- RAB9A (RAB9A, member RAS oncogene family): DTC

Compound: TCMDC-123748
